# fluoride transmembrane transporter activity

Organism: Schizosaccharomyces pombe
Source: Gene Ontology annotations
Aspect: molecular function
Evidence codes: IBA biological aspect of ancestor; IEA electronic annotation; IMP mutant phenotype

Enables the transfer of fluoride from one side of a membrane to the other.

Genes annotated directly (2):
- fex1 (plasma membrane fluoride export channel Fex1): enables, IMP (part of cellular detoxification of fluoride; part of fluoride export across plasma membrane) PMID:27327046; IBA; IEA
- fex2 (plasma membrane fluoride export channel Fex2): enables, IMP (part of cellular detoxification of fluoride; part of fluoride export across plasma membrane) PMID:27327046; IBA; IEA

Identifier: GO:1903425
Parent terms: is a monoatomic anion transmembrane transporter activity
